Gene set: A-431
Species: Homo sapiens
Database: Harmonizome dataset Klijn et al., Nat. Biotechnol., 2015 Cell Line Gene Expression Profiles
Description: Human epidermoid carcinoma established from the solid tumor of an 85-year-old woman; cells were reported to have large numbers of EGF binding sites; cell line was used as indicator cell line for anti-TGF binding. (BRENDA Tissue and Enzyme Source Ontology, BTO_0000017)
Set type: cell line
Association: gene-cell line associations by differential expression of gene across cell lines
Measurement: gene expression by RNA-seq

High expression (642):
DUOX1, RAET1E-AS1, DLK2, CASC2, TJAP1, ABCC10, PPFIA1, ANO1, EGFR, PTK7, APOBEC3A, IL20RB, U2SURP, RAET1G, VSIR, MYEOV, APOBEC3B, C6orf132, JADE2, UBR2, TYMP, CACUL1, CHCHD2, NIPSNAP2, ALOX12,
SCO2, HSP90AB1, CTTN, EFHD2, SAMD15, AGAP11, LRRC1, PLXNB2, PROM2, MUC20, ESCO2, LOC100507033, MUC4, ADIRF, ADIRF-AS1, TNFRSF21, FADD, POLR1C, NAA50, CCT6A, MYH16, RCC1, C1orf74, TINAGL1, SH3BP1,
CTSH, FANK1, BAK1, CCDC87, WNT4, CDH3, LRP11, APOL6, PRR5-ARHGAP8, MRPS17, PLCXD2, PAQR7, LOC100505870, TMEM63B, RHBDL2, HACD2, GRHL3, ACAD9, GJA9, TASP1, NMU, MORC3, KRT80, RASIP1, UPK3BL1,
OTUD1, APOL1, LAMC2, USP31, CTNND1, NOSIP, TRIM39, TMX2-CTNND1, LANCL2, DHRS3, PIK3R4, RNF213, PAK6, SPEF1, PTPRU, RTKN2, LYPD3, POLQ, MRPL2, MED20, SAMD9, MBOAT2, LOC100131262, E2F8, RSPH3,
PEX6, TRIM39-RPP21, ARTN, PRICKLE4, ABCC5, CCDC24, SEC16B, TCTN2, CAGE1, JUP, TEF, ANXA11, FAT2, CENPQ, SLC9A1, CBX6, DHX16, B4GALT4, LOC100294362, MFN2, AFAP1L2, PSMB2, MRPS10, IFT38, SLC29A3,
CORO6, RNF141, TBC1D23, PPL, APOL3, ARHGEF37, WASF2, RABL2B, EXTL3, SERINC2, AGTRAP, PCYT1A, TFG, NEK11, MUL1, C1orf116, MRPL14, PPP1R13L, JMJD7, ATR, PRXL2A, TTLL12, FAM86JP, SYTL1, SLCO3A1,
IRF1, KCP, IFT70A, CYB5R1, PDLIM1, SLC4A11, TMEM51-AS1, FOXD2, FBXO16, ACTR6, RAP2B, SLC12A6, VPS4B, NDFIP2, TMEM14A, GBP3, POLR2J2, SFN, PPP1R12B, KIF24, NRG4, ARHGEF4, BCAM, RIN2, COXFA4L3,
CRYBG2, UBXN11, PTOV1-AS1, LMLN, SCPEP1, RAPGEFL1, TMEM79, LOC100130987, KCNK7, GALT, DENND2C, CHKB, ADAMTSL4, TRERF1, CFAP43, CFAP57, GTPBP8, JMJD7-PLA2G4B, SUMF2, GSDMB, ULBP2, SNX5, HPS6, CFAP251, CLSTN1,
MYO1B, FRK, C3orf52, RARG, GALNT18, NPTN, CAMK2A, YIPF3, RPN1, NECTIN1, KLHDC3, PLXNA1, PHLPP1, ZNF488, ZNF133, SLC22A20P, ZNF487, PEF1, FRRS1, SNX33, KPTN, ZMYM1, ARHGEF19, EHHADH-AS1, ARMC8,
TMEM51, PRO0611, OSBPL7, CCDC120, DUSP11, SOX15, PPP2R5D, EPS8L2, PER3, TNFAIP2, SLC38A5, COL17A1, EIF2B5, CPNE1, ADAMTSL5, LAMA3, LOC100288181, PTAFR, LY6K, ZDHHC7, CD68, PTPN13, ZNF395, LPCAT4, RPP21,
IGFBP3, TGM1, PISD, GANC, NHSL3, PSCA, PRICKLE3, ODF2L, SLC7A5, MRPS18B, STK35, SLC2A9, DDX60, MRPS18A, GLUD1, MCM5, CARINH, TNFSF10, NRM, SNORD77, INAVA, PHLDB3, TMEM234, GPC1, HMGN2P46,
BAG3, MED18, NUTM2A-AS1, ADAM15, PARP14, PDIA3, EXOC6B, AQP3, HSP90AB3P, RRP36, PLCH2, OGFRP1, EDARADD, RYK, ZNF114, TOMM6, CNKSR1, XRN1, LMTK3, CUL9, RPL7L1, MOB3B, TAPBPL, LTO1, TBC1D22A,
NUP50, EVPL, EHHADH, S100A2, MEAK7, GRN, SNORD99, PTGS1, CSTB, SLC49A4, DYRK2, EFNB1, LIPA, MIB2, CCDC25, F11R, LUZP1, SNORA16A, LOC646626, NIBAN1, CTSD, EPB41L1, PSMB10, CAPN1, DDR1,
PI4K2A, CROCC, NCAPH2, ENTPD3, PGAM1, CHKB-CPT1B, ZC3H12A, MICAL2, NAP1L4, IKZF2, ATRN, NSFL1C, POLDIP3, PPIL6, TIMMDC1, DGKA, PCDH1, MYO1E, CIMAP1B, STAT6, KLC3, HLA-E, KIAA0930, MAPKBP1, TRAF3IP2,
NAA20, PLCD1, FER1L5, FGF11, ERMP1, CDIN1, CLOCK, TBL1XR1, UMPS, MRPS22, HOMEZ, WDR11, EFCAB12, NUP37, ELP3, TICRR, DUS2, IRF3, TRAFD1, HSP90AB2P, LAMB3, NMB, UBE2D1, MIR877, PKP3,
MAP2K1, SLC16A5, EGFL8, AARS2, PLEKHN1, LGALS8-AS1, GSTM1, IGFBP6, PLA2G4B, SIRPB2, DCUN1D1, BCL2L12, ABTB1, KLF3-AS1, SEC22A, GFM1, SLC15A2, GBP1, TMEM67, BIK, FBLN1, WNT2B, MKNK1-AS1, KCNN4, SULT1A3,
ISY1-RAB43, CYSRT1, ADAM8, CARD10, ZAN, F3, ALDH1A3, C1orf226, LRP1, GOLGB1, PAPLN, SPOCD1, PKMYT1, COPB2, ROGDI, LOC729737, PYGL, PREP, CCDC61, PTGFRN, MXD1, PC, GPD2, HMCES, PLTP,
LOC100506411, GJA9-MYCBP, TMTC3, ALG12, REEP3, UBOX5-AS1, ETHE1, SNORD67, PLEKHA7, FZD6, ABCF1, ZNF318, DQX1, ISY1, ATP6V1A, CFAP69, DDX47, MAOA, PEDS1, NCK1, UBA7, SOX7, DEDD2, CRYBG1, TBCC,
TRAF7, ZNF385A, LOC439994, PPT2-EGFL8, CELSR2, SLX1A-SULT1A3, PERM1, ALG1L1P, LSR, BICD2, MLF1, CDC5L, FMR1-AS1, IFT70B, TMEM41A, ACER2, PML, PFKFB2, PIGO, IFI27, RPP25L, PHKG1, CPT1B, PORCN, LOC100131373,
ASCC3, ABCF3, ATG3, ATXN10, CCND1, N4BP1, PLAAT4, MKNK1, NOS1AP, MYCBP, JMJD1C-AS1, CAMK2G, ETV7, PTK2B, KPNA6, TIGD2, PRR34-AS1, SMPD2, TJP1, ATP13A3, FBXO9, CCDC17, SLX1A, IFT57, MIR762,
COBLL1, SNORD43, POLR2J3, SDC1, KLHL31, DSG2, EPHB3, PRR34, GALNT3, PROSER2, BCL10, MCM2, HEBP2, NIT2, TMEM238, INO80, REEP4, COASY, CD2AP, SPEN, SRF, ALDOC, LAD1, MCM9, ADA,
NIPAL1, FAR1, OAT, LINC01176, FGGY, IFIT3, NFKBIE, CASP7, HDAC1, CHAD, TSPAN15, KIF16B, FHIP1A, ADAM10, IL15RA, S100A14, DRC9, MTG1, PPT2, ZDHHC13, DUSP10, LOC100130547, SLX4IP, DAB2IP, STK11IP,
LOC100131132, MMRN2, UBA5, RXRA, MCAT, ATG2A, CATSPER2P1, RBMS2, TK1, ITCH, SNORA4, PLCB3, DSE, KPNA1, CLMN, LOC100133331, CRYBG3, PPP4R4, CAMK2N1, DTX3L, CYP2S1, PICK1, MNS1, SNORA57, ACACA,
LGALS8, OSCP1, BYSL, BLCAP, MIR4720, FASN, PARL, EPS8L1, TRABD, HCFC1R1, KREMEN1, MYH14, HSPBP1, KLHL36, MOV10, SNORD18B, ECM1, EMP1, TAF8, WDR90, CEP70, TNK2, GTF2H3, DNPH1, LOC100130705,
CENPS, TMEM39A, STK24, ACCS, TTYH1, SCARA3, TSPO, ASTE1, ID1, B3GNT5, WASHC1, APTX, METAP1, FHL3, TMOD3, SIRAL2, NPHP3-AS1, FOXO3, DNAJC16, MVK, CETN2, ARHGAP23, VOPP1, TRNAU1AP, PARP9,
MIR1248, FGD3, CENPS-CORT, ITGA6, FBLIM1, MROH6, PACSIN3, COMMD2, CDR2L, USP8, PUDP, DHCR24, SELENOW, MAD2L1BP, HAS3, MTFP1, UPK2

Low expression (793):
ZSCAN16 LPIN2 AGPAT1 SNAI3 NLGN3 GTF3A DENND5B TRIM24 DORIP1 ENO3 NR4A3 ZNF254 TMED4 LOC100505991 RGS9BP SMIM7 ZNF506 PKN1 DDX39A ZKSCAN5 MEX3B PRR22 FAM53A ZNF708 BRK1
MRPL32 AKAP7 POLR2J4 ZNF718 LTK PTPRG-AS1 DHX30 SLC39A10 UAP1L1 LINC00957 IPO5P1 SCML2 TSPAN12 LCORL ZNF563 FRY ZNF799 RCBTB1 NPC1L1 OGG1 TBC1D4 ZNF443 DTNB C19orf12 FREY1
ALG8 ZNF571-AS1 DPY19L3 MMP24 SUGP2 TMEM121 TMEM64 NREP C7orf25 JADE1 UBE2D4 FHIT CRACD URI1 COA1 AQP6 CCDC154 TADA3 CNTLN ORMDL1 CACNB4 URGCP-MRPS24 SLC39A3 LOC493754 CAVIN4
SPIN4 SYCE2 TMTC4 SAMD14 CHN2 NT5M GARIN1A TTC3 ZDHHC11 H2AZ2 ASTN2 CCDC183 MRPS24 POLN TAS2R14 ATM TMEM65 TMX4 IQCN HAGHL HCN2 ENPP1 BRSK2 UVRAG RABEP1
FAM193A NUDCD3 SOX12 ZNF383 ZNF100 TIMCC TRAPPC4 ZNF44 SLC35E1 NME4 LOC100507373 KXD1 GRIN3A ATP2B1 LOC100130219 SLC35A4 PWWP2A TIMM50 DENND1A ZNF442 RNF214 FAM184A RRAGD ZNF627 PTPRG
TMEM170B EMSY SESN3 RNF157 C2orf72 GAB2 ZNF557 GNAS CUTA PIWIL4 ESAM FLJ45513 DNAH10 C2CD2L OGDH AS3MT TNRC6C SLC29A4 ZNF571 ADAM22 ZNF3 UTRN RBPJ PDCD4-AS1 TCTA
SLC6A16 RAB24 ZNF467 ZPR1 MYEF2 MAN1A1 ZBTB10 UCN ZNF675 SYNE3 ASNSD1 ENTPD1 LOH12CR2 KANK3 DAP SMYD3 NDUFV3 ASRGL1 QRICH2 ACAT1 KLF12 STIM2 TNFSF4 MAST1 LOC654342
ANK2 FOXN2 EPOR TATDN2 PEAK1 KIAA0232 PIK3R3 MXD4 DNMT3A ZNF91 MPV17L2 RNF121 TMEM59L TTC33 MIR4793 USP22 MICU2 FAM32A DNAJC15 TRIM54 LOC100128288 EFNA2 DIAPH2 CBL KCNMB4
RNASEH1-DT EIF2B4 SIRAL1 HDAC4 ZNF555 PIP4K2A AGTPBP1 CCDC183-AS1 SMARCD1 ELAVL1 UFM1 SNHG32 PPIA GKAP1 ZNF791 RRM2B ARMC6 AASDHPPT KIAA1549 SLC36A4 LOC728752 CLPP GDF11 SLC2A13 MRPL34
ZIC2 ZNF273 EID2 DDHD1 LOC100289098 ROCK1P1 EID2B DOCK4 UNC13A SLC25A45 FYRD1 ZNF181 ZNF177 THAP8 ZNF250 TBL1X CACFD1 DPH3 SNRNP27 ZNF680 STX2 GATAD2A LINC00310 DEPTOR FAM50A
NADK2 PIP4P2 DDX19B DDAH2 NCR3LG1 ADGRL1 CHPT1 ZNF239 CYP20A1 EAF1 ALKBH5 LINC01278 ZNF433 PDE4A CRAT CASD1 SNX17 SPRED3 ARCN1 SYCP3 ZFR ZFP14 YKT6 CRTC1 ASPNAT
DYNC1LI1 NOSTRIN KLF9 C9orf40 RAB11FIP3 SLC1A1 SLC37A4 TADA2B RSF1 RPSAP9 HUS1 ZBED3 ATP6V0E2-AS1 PHF23 ZC3H13 PNPLA7 LOC100129924 CDON HINFP PLAC8L1 NARS2 GK SLIT1 CIAO1 CCR10
CMTM7 SEPTIN6 ZNF585A C5orf24 COA4 DIRAS1 PBX3 ZBTB35 PAF1 MCUR1 DIPK1B BKGD FOXN3-AS1 RP9 JUND PSMA2 SMIM11 DNAJC21 HSD17B11 TRPC1 FAHD2CP TIRAP RANBP17 FASTKD4 NR3C2
STAG3L4 MTIF3 ZNF566 NLK PCBP4 ZDHHC11B GREB1 SCARNA2 ICAM3 SLC30A9 CAMK1 ZNF622 LOXL3 FAM78A OSBPL6 SUGP1 EIF3G GABARAP UTP20 SLC26A1 SRPK3 CCDC90B ARHGEF9 FAM168A ABCB6
RNF125 NEIL2 LOC100506083 TIMM8B RASA4CP CPEB2 CELF5 MAFG-AS1 ACAA2 HES6 USP12 CARD9 ATP6V0E2 TMEM145 VASH2 IDUA CD99L2 ZNF709 RGS11 C2orf92 ABCA3 LINC01963 RHOBTB1 LRIG1 GRK3
PAFAH1B1 MAP2K2 DOK1 GGACT IP6K2 CYB5D2 CAPN7 ZBED3-AS1 ZBTB12 RHBDL1 PIK3R1 PARD3B KAT2B FLVCR1-DT GRAMD1A ACSBG2 CCDC112 SIMC1 PHF1 RAB11B-AS1 DDX10 SLC39A8 URGCP SLC16A6 ZNF862
RYR3 ZNF441 ATP5PF CREB3L1 SLC25A25 KBTBD3 LOC286367 CCT8 TGOLN2 EPB41L2 C5orf34 MED17 CCDC78 SSPOP RNFT2 TMEM38B THAP12 ZNF621 NCOA1 MSANTD4 ZNF146 INTS4 GARRE1 MEX3A ZSCAN21
FMC1 ANO8 TEX261 MESP1 CDK8 MPHOSPH8 SUPT20H FLJ22184 ACRV1 CEP57 AKAP8L MVB12B ARSG RPAIN ANKRD28 FARP1 DUSP16 ZNF85 ZNF251 PJVK AJM1 RNASEK MACF1 INPPL1 DPY19L2P2
BAMBI RIOK2 COLQ LARP1B AP1S2 E2F5 SLC25A20 ACHE PPM1K GREB1L MAP1S SPRYD7 ACOX2 EEIG2 CD320 EPS15L1 LOC646762 SMIM20 STMN3 PIN1 ABCC4 MRPS6 MEGF11 ICA1 PRKAB1
SLC6A6 NUDT6 UQCC6 ZNF317 NKAPD1 KMT2A AZI2 FXR2 RAB6B TMEM205 EIF1B ROBO1 ROCK2 PGAM2 PHF14 B3GLCT KIAA1586 SEC22C PLEKHB1 SRSF8 CWC15 ZNF430 CELSR3 SLC25A15 LINC00662
C19orf53 CKAP2 CPLX1 MAST2 VEPH1 RCOR2 ZNF527 SPAST LAG3 PGPEP1 AQP11 CHKA DOCK11 CYP2R1 TRNT1 TPT1 SNHG15 POLM TRIR STAU2 STK40 MTMR6 SCAMP1-AS1 RAD23A NEU3
IQGAP2 GDPD5 SOD1 ZNF875 SSR4P1 APPL1 PLCD4 RAB11B RASGRP3 GPAT2 ELP5 TTC28 VKORC1L1 PURB TRIM13 VWCE ARHGEF26 DBN1 TLN2 RNASEK-C17orf49 FAM76B DHRS12 C5orf22 ZBTB49 KATNAL2
DDX56 CCZ1B FKBP7 N4BP2L2 PYGM SBK1 GPANK1 SMAD9 ANKRD44 USPL1 ANKLE1 PAAF1 FAM171A1 FUT4 SNAPC2 PRR4 PDCD5 DISC1 SSBP2 RFXANK RIMOC1 LAGE3 C1QTNF3 WTIP P2RX4
MTMR12 DHPS ABCC6 NACAD PRKACA SLC43A1 NKAIN1 WDR62 AVIL MAP3K10 LINC00997 CREB5 LINC01003 GLCCI1 CRY1 AP1M1 MYADML2 ZNF700 ZMYM5 CCER2 SPRED2 TUBB4A ANXA6 PDE12 HABP4
GABPA CCDC92 MACIR RNF157-AS1 SAP30 RBM15B PUS3 NDUFC2 AMMECR1L TLR9 CCNP PGAP6 GALNT10 IMPA1 ADARB1 GYG2 MBD5 AEN METTL21A LYG1 NDUFA13 GPRASP3 NDUFA11 NDUFC2-KCTD14 PAFAH1B2
TTLL7 DNAJB13 CERS2 MLLT1 DHX33 ZSWIM7 LOC642852 TRIQK C1QTNF3-AMACR FBN1 RIMKLA TLE1 RAB6A ALAS1 LOC100506548 ZBED11 LRP2BP ATP2B1-AS1 PHYH FRG1BP APLP1 VKORC1 VPS26C TAPT1 VLDLR
TIA1 TOP3A MIR3656 MED29 P2RY11 SMCO4 DNAJC10 TRAK2 BRPF1 GNG7 RNF130 MAP2K7 PPP1R9B CKMT2 RHOQ MRPS25 SCN1B FDX1 FZD1 FKBP8 DERL3 NOTCH4 ZCCHC4 SEC14L1 BPNT2
PSMD8 LARGE1 LOC90784 RAB5A THUMPD3 HMGN1 IFRD1 LOC646778 TMEM131L PIP5K1C DGKQ ZNF844 UBXN2B ZFAND3 LOC100506844 ANKRD34A HLCS ELP6 NKD2 FBXL17 BOLA3-DT MEPCE FCGBP RAB30 CUL3
ATP6V0A2 SLAIN2 ZNF782 ELOF1 ALKBH7 B4GALT6 SUPT5H COCH PSPN ATP5MG FCHSD2 DLX4 UTP14C SCARNA9 ARL16 BATF3 CIDECP1 CSPP1 ZDHHC2 POTEKP ZBTB18 KCNN1 YWHAEP1 ZNF354A PPAN-P2RY11
TCN2 PANK1 DPYSL2 PPM1B CIDEC RGMB-AS1 ZNF554 L3MBTL1 QDPR CRPPA SEMA4D CCDC174 SATB2 SYCP2 TMEM175 ZFHX2 HS2ST1 AAMDC HPCAL1 KANSL3 FNDC3A ZNF260 E2F6 RPS25 CAMK2B
METTL16 SARM1 CDK5RAP2 SPDYE1 ZNF117 TIMM29 TLK1 RGL3 STX8 MARCHF3 LIN37 SGTA USP35 WASF1 TLCD5 MYO1F FAM216A ACTR3B FLCN ERCC6L2-AS1 LOC100128416 MRAS COPS3 CCDC124 TMEM126B
ZNF585B CNTROB MORF4L2-AS1 RASGRF2 ZNF358 PLXND1 WBP1 MIR4800 TSPAN4 CDK19 SPRY2 VPS26B PCBP1-AS1 ARHGAP44 CFLAR RYBP ZNF277 MCF2L
